SMIM2-IT1
Homo sapiens, Enrichr library lncHUB lncRNA Co-Expression

Set type: genes whose expression correlates most with the named gene across public RNA-seq samples
Resource: https://amp.pharm.mssm.edu/lnchub/

Genes (100):
CRYL1, NAT8, SLCO4C1, SLC3A1, LYG1, SMIM2, TMEM140, BLOC1S5, GGT1, CLEC18C, SLC22A2, HOGA1, ITM2B, TINAG, CLEC18B, GGTLC2, FAM149A, TSC22D1, FXYD2, C12orf43, SLC6A13, HNF1A, HAVCR1, GLYAT, SMTNL2,
ACMSD, MYOCOS, PDZK1IP1, SLC47A1, KBTBD11, OR2T11, CCDC148, ACAD11, SHMT1, BKGD, CUBN, GIPC2, CLYBL, ASPA, TMEM176B, TRIM10, ENPEP, ALPK2, PRKAA2, CCDC198, CDH6, AMN, BIVM, NPHP3-ACAD11, FAHD1,
OR2T35, SLC22A11, MLYCD, GALNT14, PLEKHA1, HHLA2, ACSM2A, SLC39A5, SLC22A5, CLRN3, SLC16A4, PRKAB1, UGT2A3, AGBL3, GGT2P, SLC25A34, CLCN5, GAL3ST1, POU3F3, CNDP2, ACAA2, RETREG1, SEC14L6, KANSL1L, PDZK1,
CLEC18A, USH1C, SLC37A4, RBP5, NHERF4, SLC23A3, HNF1B, PKHD1, SLC17A1, TMEM37, CRYZ, CDHR5, SLC28A1, ANKS4B, PREPL, MYOM3, TMEM139, CLTRN, PDK2, SLC5A10, TRABD2B, TMEM176A, BBOX1, FXYD6-FXYD2, LRRC19
